GO term: regulation of somatic stem cell population maintenance
Species: Homo sapiens
Database: Gene Ontology annotations
Description: Any process that modulates the frequency, rate or extent of somatic stem cell population maintenance.
Identifier: GO:1904672
Parent terms: is a regulation of stem cell population maintenance
Regulates: regulates somatic stem cell population maintenance
Child terms with annotated genes: negative regulation of somatic stem cell population maintenance (1); positive regulation of somatic stem cell population maintenance (2)
Aspect: biological process
Evidence codes: IEA electronic annotation; ISS sequence or structural similarity

Genes annotated directly (3):
- MYC (MYC proto-oncogene, bHLH transcription factor): involved in, ISS
- TAF6L (TATA-box binding protein associated factor 6 like): involved in, ISS
- TAF5L (TATA-box binding protein associated factor 5 like): involved in, ISS; IEA

Further genes annotated to more specific terms (3):
LBH MIR145 TP63
